Gene list: Primary ciliary dyskinesia ORPHA:244
Species: Homo sapiens
Database: Enrichr library Orphanet Augmented 2021
Set type: genes associated with a disease
Resource: http://www.orphadata.org/

Genes (136):
AK7 AKAP14 ANKRD66 APOBEC4 ARMC3 BPIFA1 BPIFB1 C11orf16 C11orf97 C1orf87 C6orf118 CAPSL CATSPERD CCDC39 CCDC40 CCDC60 CCNO CDHR3 CFAP100 CFAP126 CFAP141 CFAP144 CFAP157 CFAP206 CFAP221
CFAP263 CFAP276 CFAP298 CFAP300 CFAP43 CFAP47 CFAP52 CFAP53 CFAP65 CFAP70 CFAP77 CFAP90 CIBAR2 CIMIP1 CIMIP6 CR392000 DNAAF1 DNAAF11 DNAAF19 DNAAF2 DNAAF3 DNAAF4 DNAAF5 DNAAF6 DNAH1
DNAH10 DNAH11 DNAH12 DNAH2 DNAH3 DNAH5 DNAH6 DNAH7 DNAH9 DNAI1 DNAI2 DNAI4 DNAI7 DNAJB13 DNAL1 DRC1 DRC2 DRC3 DRC4 DRC9 EFHB EFHC1 FAM216B FAM227A FAM81B
FOXJ1 GAS2L2 HOATZ HYDIN IQUB LDLRAD1 LRRC46 LRRC56 LRRC71 LRRIQ1 MAP3K19 MCIDAS MDH1B MORN5 NEK10 NME8 NPHP1 NWD1 ODAD1 ODAD2 ODAD3 ODAD4 OFD1 PPIL6 PPP1R42
RIBC1 RPGR RSPH1 RSPH10B RSPH10B2 RSPH3 RSPH4A RSPH9 SAXO2 SCGB1A1 SNTN SPAG1 SPAG17 SPAG6 SPEF1 SPEF2 SPMIP6 STK36 STOML3 TCTN2 TEKT1 TEKT2 TEX26 TMEM190 TMEM231
TMEM232 TTC12 TTC29 TTLL9 VWA3A VWA3B WDR38 WFDC6 ZBBX ZMYND10 ZNF474
